epidermolytic hyperkeratosis 2A
Mus musculus, Alliance of Genome Resources disease annotations

An epidermolytic hyperkeratosis that is characterized by blistering, keratoderma, and erythroderma that has material basis in heterozygous or homozygous mutation in the keratin-10 gene on chromosome 17q21.

Identifier: DOID:0061223
Synonyms: EHK2A; epidermolytic hyperkeratosis 2A, autosomal dominant
Parent terms: is a autosomal dominant disease; is a epidermolytic hyperkeratosis 2
Evidence codes: IEA electronic annotation

Associated genes (1):
- Krt10 (keratin 10): implicated via orthology, IEA based on KRT10 (Hsa)
